Organism: Rattus norvegicus
Source: Rat Genome Database, Mammalian Phenotype annotations

Genes whose perturbation gives this phenotype (4):
- Ahr (aryl hydrocarbon receptor): PMID:23859880
- Gla (galactosidase, alpha): PMID:29979634
- Lamp2 (lysosome associated membrane protein 2): PMID:28124283
- Lepr (leptin receptor): PMID:27225180

Phenotype: increased circulating aspartate transaminase level
greater than normal concentration in the blood of this enzyme, which catalyzes the reversible transfer of an amine group from l-glutamic acid to oxaloacetic acid, forming alpha-ketoglutaric acid and l-aspartic acid; aids in diagnosis of viral hepatitis and myocardial infarction
Identifier: MP:0005343
Synonyms: elevated circulating AAT level; elevated circulating ASAT level; elevated circulating aspartate transaminase level; elevated circulating serum glutamic oxaloacetic transaminase level; elevated circulating SGOT level; increased circulating AAT level
Parent terms: is a abnormal circulating aspartate transaminase level; is a increased circulating enzyme level
